Organism: Mus musculus
Source: miEAA, GO Annotations mature

microRNAs (2):
- mmu-miR-199a-3p
- mmu-miR-199b-3p

microRNA set: positive regulation of cardiac muscle tissue regeneration (GO:1905180)
